positive regulation of endopeptidase activity
Drosophila melanogaster, Gene Ontology annotations

Any process that increases the frequency, rate or extent of endopeptidase activity, the endohydrolysis of peptide bonds within proteins.

Identifier: GO:0010950
Parent terms: is a positive regulation of peptidase activity; is a regulation of endopeptidase activity
Aspect: biological process
Evidence codes: IMP mutant phenotype

Genes annotated directly (1):
- pen-2 (presenilin enhancer): involved in, IMP (has input gamma-secretase complex) PMID:12660785
